Organism: Homo sapiens
Source: miEAA, NPInter mature

microRNAs (34):
hsa-miR-138-1-3p, hsa-miR-142-3p, hsa-miR-144-3p, hsa-miR-148a-3p, hsa-miR-148b-3p, hsa-miR-150-3p, hsa-miR-151a-3p, hsa-miR-152-3p, hsa-miR-154-3p, hsa-miR-185-3p, hsa-miR-214-3p, hsa-miR-3148, hsa-miR-3153, hsa-miR-369-3p, hsa-miR-374a-3p, hsa-miR-374b-3p, hsa-miR-410-3p, hsa-miR-4306, hsa-miR-4458, hsa-miR-4500, hsa-miR-4644, hsa-miR-485-3p, hsa-miR-487a-3p, hsa-miR-493-5p, hsa-miR-505-3p,
hsa-miR-520f-3p, hsa-miR-5590-3p, hsa-miR-633, hsa-miR-641, hsa-miR-759, hsa-miR-761, hsa-miR-875-3p, hsa-miR-877-3p, hsa-miR-889-3p

microRNA set: RC3H1
